# methysergide

Organism: Homo sapiens
Source: DrugCentral

Targets (24):
- HTR1E (5-hydroxytryptamine receptor 1E): antagonist; pKi 6.8; gpcr
- HTR1D (5-hydroxytryptamine receptor 1D): antagonist; pKi 8.9; gpcr
- DRD2 (dopamine receptor D2): pKi 6.57; gpcr
- ADRA2C (adrenoceptor alpha 2C): pKi 7.054; gpcr
- HTR6 (5-hydroxytryptamine receptor 6): antagonist; pKi 6.8; gpcr
- HRH1 (histamine receptor H1): pKi 5.523; gpcr
- HTR1F (5-hydroxytryptamine receptor 1F): antagonist; pKi 8.2; gpcr
- HTR2B (5-hydroxytryptamine receptor 2B): agonist; mechanism of action; pKi 9.34; gpcr
- HTR2A (5-hydroxytryptamine receptor 2A): agonist; pKi 9.45; gpcr
- DRD1 (dopamine receptor D1): pKi 6.326; gpcr
- HTR7 (5-hydroxytryptamine receptor 7): antagonist; pKi 7.8; gpcr
- SIGMAR1 (sigma receptor chaperone 1): pIC50 6.04; membrane receptor
- ADRA2A (adrenoceptor alpha 2A): pKi 6.214; gpcr
- HTR1A (5-hydroxytryptamine receptor 1A): partial agonist; pKi 7.509; gpcr
- CHRM1 (cholinergic receptor muscarinic 1): pKi 5.263; gpcr
- ADRA2B (adrenoceptor alpha 2B): pKi 5.663; gpcr
- BCL2L1 (BCL2 like 1): pIC50 4.65; cytosolic other
- CHRM2 (cholinergic receptor muscarinic 2): pKi 5.213; gpcr
- DRD3 (dopamine receptor D3): pKi 7.229; gpcr
- CHRM3 (cholinergic receptor muscarinic 3): pKi 5.334; gpcr
- HTR1B (5-hydroxytryptamine receptor 1B): antagonist; pKi 7.6; gpcr
- HTR5A (5-hydroxytryptamine receptor 5A): antagonist; pKi 7; gpcr
- MCL1 (MCL1 apoptosis regulator, BCL2 family member): pIC50 4.69; cytosolic other
- HTR2C (5-hydroxytryptamine receptor 2C): agonist; mechanism of action; pKi 8.34; gpcr
